epilepsy with generalized tonic-clonic seizures
Mus musculus, miEAA, MNDR mature

microRNAs (1):
- mmu-miR-219a-5p
